# endoplasmic reticulum chaperone complex

Organism: Homo sapiens
Source: miEAA, miRPathDB GO Cellular component mature

microRNAs (10):
- hsa-miR-1-3p
- hsa-miR-145-3p
- hsa-miR-16-5p
- hsa-miR-206
- hsa-miR-3179
- hsa-miR-3919
- hsa-miR-3928-3p
- hsa-miR-4262
- hsa-miR-597-5p
- hsa-miR-668-3p
